Organism: Homo sapiens
Source: Harmonizome dataset GO Biological Process Annotations 2025
Set type: biological process
Association: gene-biological process associations from curated gene annotations
Measurement: association by literature curation

Genes (54):
TPPP, TRPV4, LIMK2, MAPT, CLASP1, CLIP3, SLAIN1, PDE4DIP, CRIPT, MAP10, TBCB, PLK3, CIB1, PPFIA1, TRDN, STMN3, HOOK1, KATNBL1, KATNA1, KIF21A, TUBGCP2, TUBGCP4, RAB11A, KATNB1, KATNAL2,
DLG1, TUBGCP5, HOOK2, CLIP1, CCDC88A, CLIP4, CEP126, CCDC88C, DYNC1H1, CHORDC1, NUMA1, FSD1, CCDC13, EZR, RHOA, KATNAL1, PPFIBP1, PCM1, CCDC88B, TUBGCP6, TUBGCP3, CAMSAP2, HOOK3, WDR73, KPNB1,
SLK, CLIP2, SLAIN2, KANK1

Gene set: cytoplasmic microtubule organization
A process that is carried out at the cellular level which results in the assembly, arrangement of constituent parts, or disassembly of structures formed of microtubules and associated proteins in the cytoplasm of a cell. (Gene Ontology, GO_0031122)
Link: http://amigo.geneontology.org/amigo/term/GO:0031122
